Organism: Rattus norvegicus
Source: Rat Genome Database disease ontology annotations
Evidence codes: ISO sequence orthology

Genes annotated directly (1):
- Mrps14 (mitochondrial ribosomal protein S14): ISO from OMIM; ISO from ClinVar PMID:25741868

Disease: combined oxidative phosphorylation deficiency 38
A combined oxidative phosphorylation deficiency that has material basis in homozygous or compound heterozygous mutation in the MRPS14 gene on chromosome 1q25.1.
Identifier: DOID:0111466
Synonyms: COXPD38; MRPS14-related condition
Parent terms: is a autosomal recessive disease; is a combined oxidative phosphorylation deficiency
